# Cone Dystrophy 4

Organism: Rattus norvegicus
Source: Rat Genome Database disease ontology annotations
Evidence codes: ISO sequence orthology

Genes annotated directly (1):
- Pde6c (phosphodiesterase 6C): ISO from CTD; ISO from OMIM; ISO from ClinVar PMID:16199547

Identifier: DOID:9008571
Synonyms: COD4; PDE6C-RELATED CONDITION; PDE6C-RELATED DISORDERS
Parent terms: is a cone dystrophy; is a retinitis pigmentosa
